# PMC7454314-supplementary File S2 (Degs) bbaa173.xlsx-Down Regulated-DRA

Organism: Homo sapiens
Source: Enrichr library Rummagene signatures
Set type: gene sets mined from supplementary tables of open-access papers
Resource: https://rummagene.com/

Labelled down (191):
ANXA3 SIGLEC15 IQCE SERTAD3 ZC3H11B ABCG1 TYMP BRWD3 GTSE1 EWSR1 ENAH TUBB2A VSIR SLC66A1 SSTR1 ZNF329 SLITRK6 DDX17 TMEM184A HNRNPL ELOVL6 SLCO3A1 SCAMP1 TOMM22 SIK1
SDCCAG8 STT3A SLC35G1 SNRNP40 TPPP CYCS TAP2 CKAP4 SSR3 GNB1L CC2D1A TRAK1 PSPC1 LRCH3 TCF3 SLC13A2 PRMT6 FUT8 HSPA5 VMP1 LMO4 TEP1 GLUD2 LMO7 DHTKD1
KIF21A HRCT1 RHOD RABL6 ATP1B3 PAQR8 PMP22 EBP CRIP1 EP400 TRPM3 PPP3CA PLAAT3 EME1 THBS1 REG1A SLC16A5 CRCT1 FRMD4A MT1X CST3 APOA1 NLRP2 MET FABP1
FAM120A DSG3 SGK1 LRRC37A2 ACOT12 RAB14 SATB2 OSBPL1A CIAPIN1 GNL3L SPG7 HSPD1 BCL2L2 PABPN1 CACNA2D4 LRRC37A THNSL2 SLC29A2 HSD11B2 MAGI1 LGALS3 SPTBN1 ZNF585A GPR155 HERC4
REG1B EPB41L1 BLTP2 CLCN5 SEC14L2 MMP28 MST1R SLC4A7 TMEFF2 LUZP1 VPS9D1 PALLD MOCOS MEX3D PIGM PDZD8 ZNF585B PIGR TMEM223 ADGRG6 ACOT4 RRBP1 KIFAP3 PCSK5 P2RY12
ARPIN B3GNT7 FKBP5 LPP DYNC1H1 SLC25A37 AMIGO1 UBA6 ZNF420 ACKR4 PPP1R36 HECTD1 SNX21 DYNC2I1 USP2 SLC15A1 STEEP1 KL TLCD2 MLH3 MYO10 LRRC37A3 ANKRD9 ZNF827 PURA
MT2A FMNL2 GLUD1 SPATA6 ITCH ONECUT2 GNG12 LRRC37B PKIB MT-ND6 ALDOB TGFA AURKAIP1 WNK1 RITA1 KPNA6 UACA SRSF6 GGT6 MED18 NLRP7 IL1RN SLC5A12 CPSF1 RSKR
MTA1 SLC16A1 CAPZA2 ZC3H11A MAVS ZBED6 PAQR7 TSPAN12 SLC16A4 SCARA5 ATP1B1 SLC6A19 PDGFA KCNK10 DISP2 CLIP1

Study: PMC7454314
